Organism: Homo sapiens
Source: Harmonizome dataset GeneSigDB Published Gene Signatures
Set type: PubMedID
Association: gene-PubMedID associations by PubMedID of publication reporting gene signature
Measurement: association by data aggregation

Genes (15):
- SERPINA9 (serpin family A member 9)
- NPM3 (nucleophosmin/nucleoplasmin 3)
- HLA-DRA (major histocompatibility complex, class II, DR alpha)
- HLA-DPA1 (major histocompatibility complex, class II, DP alpha 1)
- GNL3 (G protein nucleolar 3)
- COL3A1 (collagen type III alpha 1 chain)
- BCL6 (BCL6 transcription repressor)
- PPBP (pro-platelet basic protein)
- PLAU (plasminogen activator, urokinase)
- HLA-DQA1 (major histocompatibility complex, class II, DQ alpha 1)
- BMP6 (bone morphogenetic protein 6)
- FN1 (fibronectin 1)
- PIEZO1 (piezo type mechanosensitive ion channel component 1 (Er blood group))
- GCSAM (germinal center associated signaling and motility)
- ACTN1 (actinin alpha 1)

Gene set: 12075054-Table2
Study: PMID:12075054
Link: http://genesigdb.org/genesigdb/signaturedetail.jsp?signatureId=12075054-Table2
